GO term: RNA metabolic process
Species: Rattus norvegicus
Database: Gene Ontology annotations
Description: The cellular chemical reactions and pathways involving RNA, ribonucleic acid, one of the two main type of nucleic acid, consisting of a long, unbranched macromolecule formed from ribonucleotides joined in 3',5'-phosphodiester linkage.
Identifier: GO:0016070
Synonyms: RNA metabolism
Parent terms: is a nucleic acid metabolic process
Child terms with annotated genes: RNA exon ligation (3); mitochondrial RNA metabolic process (49); tRNA metabolic process (185); RNA catabolic process (190); RNA modification (148); miRNA metabolic process (25); mRNA metabolic process (1348); rRNA metabolic process (244); snRNA metabolic process (47); sno(s)RNA metabolic process (15); RNA biosynthetic process (3433); RNA repair (1); antisense RNA metabolic process (1); RNA decapping (16)
Aspect: biological process
Further genes annotated only to more specific terms: 3587
Evidence codes: IEA electronic annotation; ISO sequence orthology; TAS traceable author statement

Genes annotated directly (4):
- Wdr74 (WD repeat domain 74): acts upstream of or within, ISO | involved in, IEA
- Hnrnpa1 (heterogeneous nuclear ribonucleoprotein A1): involved in, TAS PMID:3005291; IEA
- Xrn2 (5'-3' exoribonuclease 2): involved in, IEA; ISO
- Ddx54 (DEAD-box helicase 54): involved in, IEA; ISO

Genes annotated directly: involved in, IEA (11):
- Rnaseh2a (ribonuclease H2, subunit A)
- Xrn1 (5'-3' exoribonuclease 1)
- Tent2 (terminal nucleotidyltransferase 2)
- Parn (poly(A)-specific ribonuclease)
- Rexo2 (RNA exonuclease 2)
- Toe1 (target of EGR1, exonuclease)
- Tsn (translin)
- Mtpap (mitochondrial poly(A) polymerase)
- Tut1 (terminal uridylyl transferase 1, U6 snRNA-specific)
- Ncbp1 (nuclear cap binding protein subunit 1)
- Tex54 (testis expressed 54)
